# RO0317717-000

Organism: Homo sapiens
Source: Probes & Drugs

Targets (7):
- HSP90B1 (heat shock protein 90 beta family member 1): inhibitor; biochemical pActivity 5.81
- HSPE1 (heat shock protein family E (Hsp10) member 1): inhibitor; biochemical pActivity 6.47
- PRKCB (protein kinase C beta): biochemical pActivity 6.02
- PKM (pyruvate kinase M1/2): inhibitor; biochemical pActivity 5.96
- HSP90AA1 (heat shock protein 90 alpha family class A member 1): inhibitor; biochemical pActivity 5.77
- PGK1 (phosphoglycerate kinase 1): inhibitor; biochemical pActivity 7.06
- PRKCG (protein kinase C gamma): biochemical pActivity 6.02
